Organism: Mus musculus
Source: miEAA, GO Annotations indirect mature

microRNAs (35):
- mmu-miR-323-5p
- mmu-miR-466a-5p
- mmu-miR-1194
- mmu-miR-3102-5p
- mmu-miR-298-5p
- mmu-miR-3108-5p
- mmu-miR-7b-5p
- mmu-miR-24-3p
- mmu-miR-466i-5p
- mmu-miR-199a-3p
- mmu-miR-709
- mmu-miR-493-3p
- mmu-miR-466d-5p
- mmu-miR-297b-5p
- mmu-miR-297c-5p
- mmu-miR-466f
- mmu-miR-199b-3p
- mmu-miR-466p-5p
- mmu-miR-590-3p
- mmu-miR-3106-5p
- mmu-miR-466k
- mmu-miR-1188-5p
- mmu-miR-1187
- mmu-miR-1198-5p
- mmu-miR-466l-5p
- mmu-miR-3471
- mmu-miR-876-5p
- mmu-miR-297a-5p
- mmu-miR-666-3p
- mmu-miR-466e-5p
- mmu-miR-466q
- mmu-miR-511-3p
- mmu-miR-713
- mmu-miR-546
- mmu-miR-466f-5p

microRNA set: alpha-sialidase activity (GO:0016997)
